microRNA set: P04393 Ras Pathway
Species: Homo sapiens
Database: miEAA, miRWalk Pathways mature

microRNAs (141):
- hsa-let-7a-5p
- hsa-let-7b-5p
- hsa-let-7c-5p
- hsa-let-7e-5p
- hsa-let-7g-5p
- hsa-miR-1-3p
- hsa-miR-100-5p
- hsa-miR-101-3p
- hsa-miR-106b-5p
- hsa-miR-10a-5p
- hsa-miR-10b-5p
- hsa-miR-122-5p
- hsa-miR-1229-3p
- hsa-miR-124-3p
- hsa-miR-125a-5p
- hsa-miR-125b-5p
- hsa-miR-126-3p
- hsa-miR-128-3p
- hsa-miR-1296-5p
- hsa-miR-133a-3p
- hsa-miR-137-3p
- hsa-miR-138-5p
- hsa-miR-140-3p
- hsa-miR-141-3p
- hsa-miR-142-3p
- hsa-miR-143-3p
- hsa-miR-145-5p
- hsa-miR-146a-5p
- hsa-miR-146b-5p
- hsa-miR-148a-3p
- hsa-miR-148b-3p
- hsa-miR-149-3p
- hsa-miR-149-5p
- hsa-miR-155-5p
- hsa-miR-15a-5p
- hsa-miR-15b-5p
- hsa-miR-16-5p
- hsa-miR-17-5p
- hsa-miR-181a-5p
- hsa-miR-181c-5p
- hsa-miR-181d-5p
- hsa-miR-183-5p
- hsa-miR-185-5p
- hsa-miR-186-5p
- hsa-miR-18a-3p
- hsa-miR-191-5p
- hsa-miR-192-5p
- hsa-miR-193b-3p
- hsa-miR-194-5p
- hsa-miR-195-5p
- hsa-miR-199a-3p
- hsa-miR-19b-3p
- hsa-miR-200a-3p
- hsa-miR-200b-3p
- hsa-miR-200c-3p
- hsa-miR-204-5p
- hsa-miR-208a-3p
- hsa-miR-20a-5p
- hsa-miR-20b-5p
- hsa-miR-21-5p
- hsa-miR-214-3p
- hsa-miR-215-5p
- hsa-miR-216a-5p
- hsa-miR-217-5p
- hsa-miR-221-3p
- hsa-miR-222-3p
- hsa-miR-223-3p
- hsa-miR-224-5p
- hsa-miR-23b-3p
- hsa-miR-24-3p
- hsa-miR-25-3p
- hsa-miR-26a-5p
- hsa-miR-26b-5p
- hsa-miR-27b-3p
- hsa-miR-28-5p
- hsa-miR-29a-3p
- hsa-miR-29b-3p
- hsa-miR-29c-3p
- hsa-miR-302a-3p
- hsa-miR-302b-3p
- hsa-miR-302c-3p
- hsa-miR-302d-3p
- hsa-miR-30a-5p
- hsa-miR-30b-5p
- hsa-miR-30c-2-3p
- hsa-miR-30c-5p
- hsa-miR-30d-5p
- hsa-mir-31
- hsa-miR-31-3p
- hsa-miR-31-5p
- hsa-miR-320a-3p
- hsa-miR-320b
- hsa-miR-320c
- hsa-miR-324-3p
- hsa-miR-324-5p
- hsa-miR-330-3p
- hsa-miR-331-3p
- hsa-miR-335-5p
- hsa-miR-337-3p
- hsa-miR-33a-5p
- hsa-miR-342-3p
- hsa-miR-34a-5p
- hsa-miR-372-3p
- hsa-miR-374b-5p
- hsa-miR-375-3p
- hsa-miR-377-3p
- hsa-miR-378a-3p
- hsa-miR-378a-5p
- hsa-miR-421
- hsa-miR-423-3p
- hsa-miR-423-5p
- hsa-miR-424-5p
- hsa-miR-425-5p
- hsa-miR-429
- hsa-miR-433-3p
- hsa-miR-451a
- hsa-miR-455-3p
- hsa-miR-483-5p
- hsa-miR-484
- hsa-miR-497-5p
- hsa-miR-500a-3p
- hsa-miR-503-5p
- hsa-miR-519d-3p
- hsa-miR-608
- hsa-miR-615-3p
- hsa-miR-622
- hsa-miR-652-3p
- hsa-miR-7-5p
- hsa-miR-744-5p
- hsa-miR-766-3p
- hsa-miR-769-3p
- hsa-miR-769-5p
- hsa-miR-877-3p
- hsa-miR-877-5p
- hsa-miR-9-5p
- hsa-miR-92a-3p
- hsa-miR-92b-3p
- hsa-miR-93-3p
- hsa-miR-93-5p
- hsa-miR-96-5p
- hsa-miR-98-5p
